amyloidogenic
Homo sapiens, Harmonizome dataset GeneRIF Biological Term Annotations

Set type: biological term
Association: gene-biological term associations from literature-supported statements describing functions of genes
Measurement: association by literature curation

Genes (38):
B2M, PRNP, APP, HTRA1, APCS, ODAM, HES1, APOA1, A2M, ANG, TGFBI, IDE, TTR, DYSF, GSN, HEY1, SNCA, PMEL, LTF, IAPP, APOE, HSP90B1, TARDBP, CST3, SAA2,
HSPA5, BACE1, MAPT, HTT, SORL1, TP53, PPARGC1A, BCHE, MMP14, SAA1, LYZ, CSTB, MARVELD2
